Curated Gene Ontology annotations of one organism
Evidence codes: IPI physical interaction; ISS sequence or structural similarity

host cell cytoplasm (cellular component, GO:0030430)
- LEF-4 (mRNA capping enzyme LEF-4): located in, ISS

host cell nucleus (cellular component, GO:0042025)
- LEF-4: located in, ISS

viral genome replication (biological process, GO:0019079)
- P143 (ATP-dependent DNA helicase P143): involved in, ISS
- LEF-2 (Late expression factor 2): involved in, ISS
- LEF-1 (Late expression factor 1): involved in, ISS
- LEF-3 (Late expression factor 3): involved in, ISS
- POL (DNA polymerase): involved in, ISS
- IE1 (Trans-activating transcriptional regulatory protein): involved in, ISS

DNA binding (molecular function, GO:0003677)
- LEF-1: enables, ISS

DNA-directed RNA polymerase activity (molecular function, GO:0003899)
- LEF-1: enables, ISS

mRNA 5'-triphosphate monophosphatase activity (molecular function, GO:0140818)
- LEF-4: enables, ISS

protein binding (molecular function, GO:0005515)
- IAP3 (E3 ubiquitin-protein ligase IAP-3): enables, IPI with UniProtKB:Q9H2J4 PMID:15371430

Organism: Orgyia pseudotsugata multiple nucleopolyhedrovirus
